Compound: CGP 60474
Species: Homo sapiens
Database: DSigDB
Evidence: ChEMBL activity

Targets (5):
- CDK5 (cyclin dependent kinase 5): AC50 377.0 nM
- XBP1 (X-box binding protein 1): IC50 160.0 nM
- CDK5R1 (cyclin dependent kinase 5 regulatory subunit 1): AC50 377.0 nM
- ATAD5 (ATPase family AAA domain containing 5): Potency 580.2 nM
- HTT (huntingtin): Potency 707.9 nM
